Organism: Homo sapiens
Source: Orphanet rare diseases and associated genes

Associated genes (1):
- DIS3L2 (DIS3 like 3'-5' exoribonuclease 2): disease-causing germline mutation(s), PMID:22306653

Disease: Perlman syndrome
A rare overgrowth syndrome characterized by polyhydramnios, pre- and postnatal macrosomia, muscular hypotonia, renal anomalies, organomegaly, abdominal distension, cryptorchidism, typical facial dysmorphism, neurodevelopmental delay and high neonatal mortality. Individuals surviving infancy show a high risk of developing Wilms tumor.
Identifier: ORPHA:2849
Parent terms: is a Overgrowth syndrome; is a Polymalformative genetic syndrome with increased risk of developing cancer; is a Inherited renal cancer-predisposing syndrome
